# Galloway-Mowat syndrome 2

Organism: Mus musculus
Source: Alliance of Genome Resources disease annotations
Evidence codes: IEA electronic annotation

A Galloway-Mowat syndrome that has material basis in hemizygous mutation in the LAGE3 gene on chromosome Xq28.

Associated genes (1):
- Lage3 (L antigen family, member 3): implicated via orthology, IEA based on LAGE3 (Hsa)

Identifier: DOID:0080244
Synonyms: Galloway-Mowat syndrome 2, X-linked; GAMOS2; LAGE3-RELATED CONDITION
Parent terms: is a X-linked recessive disease; is a Galloway-Mowat syndrome
